microRNA set: positive regulation of MAP kinase activity
Species: Mus musculus
Database: miEAA, miRPathDB GO Biological process mature

microRNAs (2):
mmu-miR-33-5p, mmu-miR-142a-5p
